Organism: Mus musculus
Source: Gene Ontology annotations (part 1 of 3)
Aspect: cellular component
Evidence codes: EXP inferred from experiment; IBA biological aspect of ancestor; IDA direct assay; IEA electronic annotation; IEP expression pattern; IMP mutant phenotype; ISO sequence orthology; NAS non-traceable author statement

Genes annotated directly (527):
- Abhd6: is active in, EXP (part of neocortex) PMID:20657592; IDA (part of neocortex) PMID:20657592
- Abi2: is active in, IDA (part of hippocampal formation) PMID:15572692; IMP (part of hippocampal formation) PMID:15572692
- Abl2 (ABL proto-oncogene 2, non-receptor tyrosine kinase): is active in, IDA (part of hippocampal formation) PMID:23365224; IMP (part of hippocampal formation) PMID:23365224; IDA (part of hippocampal formation) PMID:27335408; IMP (part of hippocampal formation) PMID:27335408
- Ablim3: is active in, IDA (part of cerebellum) PMID:20709423
- Abr: is active in, IDA (part of hippocampal formation) PMID:20962234; IMP (part of hippocampal formation) PMID:20962234; IBA; ISO | located in, IEA
- Abtb3: located in, IDA (part of inhibitory interneuron) PMID:37261953
- Acan: is active in, IDA (part of hippocampal formation) PMID:27615741
- Actbl2: is active in, EXP (part of forebrain) PMID:24413018; IDA (part of forebrain) PMID:24413018; IBA
- Actc1: is active in, EXP (part of forebrain) PMID:24413018; IDA (part of forebrain) PMID:24413018
- Adam10: is active in, EXP (part of hippocampal formation) PMID:21123580; IDA (part of hippocampal formation) PMID:21123580; EXP (part of hippocampal formation) PMID:23083742; IDA (part of hippocampal formation) PMID:23083742; 3 more
- Adam22: is active in, IDA (part of brain) PMID:16990550; IDA (part of hippocampal formation) PMID:16990550; IMP (part of brain) PMID:16990550; IMP (part of hippocampal formation) PMID:16990550; 2 more
- Adam23: is active in, IDA (part of brain) PMID:20133599; IDA (part of hippocampal formation) PMID:20133599
- Adcy1: is active in, IDA (part of hippocampal formation) PMID:10482244; IMP (part of hippocampal formation) PMID:10482244; IDA (part of hippocampal formation) PMID:9547227; IMP (part of hippocampal formation) PMID:9547227
- Adcy8 (adenylate cyclase 8): is active in, IDA (part of hippocampal formation) PMID:10482244; IMP (part of hippocampal formation) PMID:10482244; IDA (part of hippocampal formation) PMID:14585998; IMP (part of hippocampal formation) PMID:14585998
- Adgra1: is active in, EXP (part of hippocampal formation) PMID:28935861; IDA (part of hippocampal formation) PMID:28935861; IBA
- Adgrb2: is active in, IDA (part of hippocampal formation) PMID:31171447
- Adgrl2: is active in, IDA (part of hippocampal formation) PMID:28972101; IMP (part of hippocampal formation) PMID:28972101
- Adgrl3: is active in, IDA (part of neocortex) PMID:24739570; IMP (part of neocortex) PMID:24739570; IDA (part of hippocampal formation) PMID:30792275; IMP (part of hippocampal formation) PMID:30792275; 1 more
- Adora2b: is active in, EXP (part of brain) PMID:25704806; IDA (part of brain) PMID:25704806; IDA (part of hippocampal formation) PMID:25704806; IMP (part of brain) PMID:25704806
- Agap2: is active in, IDA (part of cerebral cortex) PMID:28706196; IEP (part of cerebral cortex) PMID:28706196
- Akt1: is active in, IDA (part of basal ganglion) PMID:26844834; IMP (part of basal ganglion) PMID:26844834
- Als2: is active in, IDA (part of hippocampal formation) PMID:17093100; IEP (part of hippocampal formation) PMID:17093100; IMP (part of hippocampal formation) PMID:17093100
- Amph: is active in, IDA (part of cerebral cortex) PMID:11879655; IMP (part of cerebral cortex) PMID:11879655
- Ano1: is active in, IDA (part of retina) PMID:23840801
- Ano2: is active in, IDA (part of retina) PMID:19474308
- Anp32e: is active in, IDA (part of cerebellum) PMID:16420440
- Ap2a1: is active in, IDA (part of hippocampal formation) PMID:32341099
- Ap2b1: is active in, IDA (part of hippocampal formation) PMID:24217640; IMP (part of hippocampal formation) PMID:24217640; ISO; IEA
- Ap2m1: is active in, IDA (part of hippocampal formation) PMID:24217640; IMP (part of hippocampal formation) PMID:24217640; ISO
- Ap3d1: is active in, IDA (part of hippocampal formation) PMID:24217640; IEP (part of hippocampal formation) PMID:24217640; IMP (part of hippocampal formation) PMID:24217640
- Ap3m2 (adaptor-related protein complex 3, mu 2 subunit): is active in, IDA (part of hippocampal formation) PMID:15492041; IMP (part of hippocampal formation) PMID:15492041
- Apba1: is active in, IDA (part of hippocampal formation) PMID:10971649; IDA (part of hippocampal formation) PMID:17167098; IMP (part of hippocampal formation) PMID:17167098
- Apbb1: is active in, IDA (part of hippocampal formation) PMID:27734846; IMP (part of hippocampal formation) PMID:27734846
- Apc: is active in, IDA (part of hippocampal formation) PMID:31746486
- Apoe (apolipoprotein E): is active in, IDA (part of cerebral cortex) PMID:27683909; IMP (part of cerebral cortex) PMID:27683909; IEA; ISO
- Arc: is active in, IDA (part of hippocampal formation) PMID:17088211; IMP (part of hippocampal formation) PMID:17088211; ISO
- Arf4: is active in, IDA (part of hippocampal formation) PMID:23050017; IMP (part of hippocampal formation) PMID:23050017
- Arhgap33: is active in, IDA (part of hippocampal formation) PMID:24003235; IMP (part of hippocampal formation) PMID:24003235; IBA; ISO
- Arhgap44: is active in, IDA (part of hippocampal formation) PMID:23739967; IMP (part of hippocampal formation) PMID:23739967; ISO; IEA
- Arhgef15: is active in, IDA (part of hippocampal formation) PMID:28185854; IMP (part of hippocampal formation) PMID:28185854
- Arpc1a: is active in, IDA (part of cerebral cortex) PMID:31171447; IMP (part of cerebral cortex) PMID:31171447
- Arpc2: is active in, EXP (part of forebrain) PMID:24413018; IDA (part of forebrain) PMID:24413018
- Arpc5l: is active in, EXP (part of forebrain) PMID:24413018; IDA (part of forebrain) PMID:24413018
- Arrb2: is active in, IDA (part of hippocampal formation) PMID:27886171; IMP (part of hippocampal formation) PMID:27886171; ISO
- Asap1: is active in, IDA (part of hippocampal formation) PMID:23050017; IMP (part of hippocampal formation) PMID:23050017
- Asic1: is active in, IDA (part of hippocampal formation) PMID:17060608; IMP (part of hippocampal formation) PMID:17060608; IBA; IEA; 1 more
- Atad1: is active in, IDA (part of hippocampal formation) PMID:21496646; IEP (part of hippocampal formation) PMID:21496646; IMP (part of hippocampal formation) PMID:21496646
- Atg16l1: is active in, IDA PMID:32210230; IEP PMID:32210230; IMP PMID:32210230; ISO
- Atg5: is active in, IDA PMID:32210230; IEP PMID:32210230; IMP PMID:32210230; IDA (part of hippocampal formation) PMID:36217825; 3 more
- Atp2b1: is active in, IDA (part of retina) PMID:19233278; ISO
- Atp2b2: is active in, IDA (part of retina) PMID:19233278; ISO; IEA | located in, IEA
- Atp2b3: is active in, ISO | located in, IEA
- Atp8a1: is active in, EXP (part of hippocampal formation) PMID:37723322; IDA (part of hippocampal formation) PMID:37723322; IEP (part of hippocampal formation) PMID:37723322; IMP (part of hippocampal formation) PMID:37723322
- Aurka (aurora kinase A): is active in, IDA (part of hippocampal formation) PMID:11980711; IEP (part of hippocampal formation) PMID:11980711
- Bcan: is active in, IDA (part of hippocampal formation) PMID:28712654; IEP (part of hippocampal formation) PMID:28712654; IMP (part of hippocampal formation) PMID:28712654; ISO
- Bcr: is active in, IDA (part of hippocampal formation) PMID:20962234; IMP (part of hippocampal formation) PMID:20962234; IBA; ISO | located in, IEA
- Bdnf: is active in, EXP (part of hippocampal formation) PMID:19448629; IDA (part of hippocampal formation) PMID:19448629
- Begain: is active in, IDA (part of spinal cord) PMID:27785460; IDA (part of hippocampal formation) PMID:27785460; IMP (part of spinal cord) PMID:27785460; IMP (part of hippocampal formation) PMID:27785460; 1 more
- Bin1 (bridging integrator 1): is active in, IDA (part of cerebral cortex) PMID:11879655; IMP (part of cerebral cortex) PMID:11879655; IDA (part of cerebral cortex) PMID:30967682; ISO
- Braf: is active in, IDA (part of hippocampal formation) PMID:16342120; IMP (part of hippocampal formation) PMID:16342120
- Brinp1: is active in, IDA (part of cerebral cortex) PMID:31171447
- Bsn: is active in, IDA (part of cerebellum) PMID:21092860; IMP (part of cerebellum) PMID:21092860; IDA (part of brain) PMID:26793095; IMP (part of brain) PMID:26793095; 2 more
- Btbd9 (BTB domain containing 9): is active in, IDA (part of hippocampal formation) PMID:22536397; IMP (part of hippocampal formation) PMID:22536397
- C1qa: is active in, IDA (part of hippocampal formation) PMID:23946404
- C1qb: is active in, IDA (part of hippocampal formation) PMID:23946404; IBA
- C1qc: is active in, IDA (part of hippocampal formation) PMID:23946404; IBA
- C1ql2: is active in, IDA (part of hippocampal formation) PMID:27133466; IMP (part of hippocampal formation) PMID:27133466
- C1ql3: is active in, IDA (part of hippocampal formation) PMID:27133466; IMP (part of hippocampal formation) PMID:27133466
- C9orf72: is active in, IDA (part of forebrain) PMID:31651360; IEP (part of forebrain) PMID:31651360
- Cabp1: is active in, IDA (part of hippocampal formation) PMID:29478916; IMP (part of hippocampal formation) PMID:29478916; ISO
- Cacna1a: is active in, IDA (part of cerebral cortex) PMID:25741235; IMP (part of cerebral cortex) PMID:25741235
- Cacna1h: is active in, IDA (part of cerebral cortex) PMID:21358644
- Cacnb4: is active in, IDA (part of dorsal plus ventral thalamus) PMID:10322048; IMP (part of dorsal plus ventral thalamus) PMID:10322048
- Cacng2: is active in, IDA (part of cerebellum) PMID:11140673; IDA (part of hippocampal formation) PMID:11140673; IEP (part of cerebellum) PMID:11140673; IEP (part of hippocampal formation) PMID:11140673; 6 more
- Cacng3: is active in, IDA (part of cerebellum) PMID:18753375; IMP (part of cerebellum) PMID:18753375; ISO; IEA
- Cacng4: is active in, IDA (part of cerebellum) PMID:17880893; IMP (part of cerebellum) PMID:17880893; ISO; IEA
- Cacng7: is active in, IDA (part of cerebellum) PMID:23872597; IEP (part of cerebellum) PMID:23872597; IMP (part of cerebellum) PMID:23872597; ISO; 1 more
- Cacng8: is active in, IDA (part of hippocampal formation) PMID:17074043; IMP (part of hippocampal formation) PMID:17074043; IDA (part of hippocampal formation) PMID:36429079; ISO
- Cadm1: is active in, IDA (part of hippocampal formation) PMID:12202822; IMP (part of hippocampal formation) PMID:12202822
- Cadps: is active in, IDA (part of hippocampal formation) PMID:18022372; IMP (part of hippocampal formation) PMID:18022372; IBA; ISO
- Cadps2: is active in, IDA (part of hippocampal formation) PMID:25437547; IMP (part of hippocampal formation) PMID:25437547; IBA
- Calb1: is active in, IDA (part of hippocampal formation) PMID:12691666; IMP (part of hippocampal formation) PMID:12691666; IDA (part of cerebellum) PMID:9037080; IMP (part of cerebellum) PMID:9037080
- Caly (calcyon neuron-specific vesicular protein): is active in, IDA (part of hippocampal formation) PMID:19120439; IEP (part of hippocampal formation) PMID:19120439; IMP (part of hippocampal formation) PMID:19120439; IBA
- Camk4: is active in, IDA (part of hippocampal formation) PMID:10964952; IEP (part of hippocampal formation) PMID:10964952; IMP (part of hippocampal formation) PMID:10964952; ISO
- Camkv: is active in, IDA (part of hippocampal formation) PMID:27796283; IMP (part of hippocampal formation) PMID:27796283
- Cap1: is active in, IDA (part of hippocampal formation) PMID:36264429; IMP (part of hippocampal formation) PMID:36264429
- Carmil3: is active in, IDA (part of hippocampal formation) PMID:30674877; IMP (part of hippocampal formation) PMID:30674877
- Caskin1: is active in, IDA (part of hippocampal formation) PMID:31727973; IMP (part of hippocampal formation) PMID:31727973; IBA
- Casp3: is active in, IDA (part of hippocampal formation) PMID:21151119; IEP (part of hippocampal formation) PMID:21151119
- Casr: is active in, EXP (part of cerebral cortex) PMID:19005071; EXP (part of neocortex) PMID:19005071; IDA (part of cerebral cortex) PMID:19005071; IDA (part of neocortex) PMID:19005071; 2 more
- Cblb: is active in, IDA (part of spinal cord) PMID:32606037
- Cbln1: is active in, IDA (part of cerebellum) PMID:20395510; IMP (part of cerebellum) PMID:20395510; IDA (part of cerebellum) PMID:21410790; IDA (part of hippocampal formation) PMID:21410790; 6 more
- Cbln2: is active in, IDA (part of cerebral cortex) PMID:36205393; IDA (part of hippocampal formation) PMID:36205393; IEP (part of cerebral cortex) PMID:36205393; IEP (part of hippocampal formation) PMID:36205393; 4 more
- Cbln4: is active in, IDA (part of cerebral cortex) PMID:35544694; IMP (part of cerebral cortex) PMID:35544694; NAS (part of cerebral cortex) PMID:35544694
- Cc2d1a: is active in, IDA (part of cerebral cortex) PMID:26826102; IMP (part of cerebral cortex) PMID:26826102
- Cd47: is active in, IDA (part of retina) PMID:30308165; IDA (part of dorsal plus ventral thalamus) PMID:30308165; IEP (part of retina) PMID:30308165; IEP (part of dorsal plus ventral thalamus) PMID:30308165; 2 more
- Cdc42: is active in, IDA (part of hippocampal formation) PMID:25851601; IMP (part of hippocampal formation) PMID:25851601; IDA (part of hippocampal formation) PMID:33531495; IMP (part of hippocampal formation) PMID:33531495
- Cdh10: is active in, IDA (part of hippocampal formation) PMID:28957665; IMP (part of hippocampal formation) PMID:28957665; ISO; IEA | located in, IEA
- Cdh11: is active in, IDA (part of hippocampal formation) PMID:10860580 | located in, IEA
- Cdh6: is active in, IDA (part of hippocampal formation) PMID:28957665; IMP (part of hippocampal formation) PMID:28957665 | located in, IEA
- Cdh8: is active in, IDA (part of cerebral cortex) PMID:25158904; IDA (part of striatum) PMID:25158904 | located in, IEA
- Cdh9: is active in, IDA (part of hippocampal formation) PMID:21867881; IMP (part of hippocampal formation) PMID:21867881; IDA (part of hippocampal formation) PMID:28957665; IMP (part of hippocampal formation) PMID:28957665 | located in, IEA
- Celsr3: is active in, IDA (part of hippocampal formation) PMID:34407949
- Cfl1: is active in, IDA (part of hippocampal formation) PMID:16388910; ISO; IEA
- Clcn3: is active in, IDA (part of hippocampal formation) PMID:11182090; IMP (part of hippocampal formation) PMID:11182090; ISO
- Clstn1: is active in, IDA (part of hippocampal formation) PMID:24966372; IEP (part of hippocampal formation) PMID:24966372; IMP (part of hippocampal formation) PMID:24966372; ISO
- Clstn2: is active in, IDA (part of neocortex) PMID:12498782; IDA (part of cerebellum) PMID:12498782; IDA (part of hippocampal formation) PMID:12498782
- Clstn3: is active in, IDA (part of neocortex) PMID:12498782; IDA (part of cerebellum) PMID:12498782; IDA (part of hippocampal formation) PMID:12498782; IDA (part of brain) PMID:24613359; 3 more
- Clta: is active in, IDA (part of hippocampal formation) PMID:17880892; IMP (part of hippocampal formation) PMID:17880892
- Cltc: is active in, EXP (part of hippocampal formation) PMID:17028301; IDA (part of hippocampal formation) PMID:17028301; IDA (part of hippocampal formation) PMID:32341099
- Cnih3 (cornichon family AMPA receptor auxiliary protein 3): is active in, IDA (part of hippocampal formation) PMID:23522044; IMP (part of hippocampal formation) PMID:23522044
- Cnksr2: is active in, IDA (part of hippocampal formation) PMID:36803960; IMP (part of hippocampal formation) PMID:36803960; IBA; ISO; 1 more
- Cnnm2 (cyclin M2): is active in, IDA (part of cerebral cortex) PMID:31171447
- Cnr1: is active in, IDA (part of hippocampal formation) PMID:11516401; IMP (part of hippocampal formation) PMID:11516401; IDA (part of hippocampal formation) PMID:27828947; IMP (part of hippocampal formation) PMID:27828947
- Cnrip1: is active in, IDA (part of hippocampal formation) PMID:25772509
- Cntn1: is active in, IDA (part of hippocampal formation) PMID:31171447
- Cntnap1: is active in, IDA (part of cerebral hemisphere) PMID:33148880; IMP (part of cerebral hemisphere) PMID:33148880 | located in, IEA
- Cntnap2: is active in, IDA (part of hippocampal formation) PMID:25918374; IMP (part of hippocampal formation) PMID:25918374; ISO | located in, IEA
- Coro1a: is active in, IDA (part of hippocampal formation) PMID:24667537
- Coro1b: is active in, IDA (part of cerebral cortex) PMID:31171447
- Cpeb1: is active in, IDA (part of hippocampal formation) PMID:18716208; IMP (part of hippocampal formation) PMID:18716208; ISO
- Cpeb2 (cytoplasmic polyadenylation element binding protein 2): is active in, IDA (part of brain) PMID:29141213; IDA (part of hippocampal formation) PMID:29141213; IMP (part of brain) PMID:29141213; IMP (part of hippocampal formation) PMID:29141213
- Cpeb3: is active in, IDA (part of hippocampal formation) PMID:22153079; IMP (part of hippocampal formation) PMID:22153079
- Cplx1: is active in, IDA (part of hippocampal formation) PMID:11163241; IMP (part of hippocampal formation) PMID:11163241; IDA (part of hippocampal formation) PMID:22284181; IMP (part of hippocampal formation) PMID:22284181
- Cplx2: is active in, IDA (part of hippocampal formation) PMID:11163241; IMP (part of hippocampal formation) PMID:11163241
- Cpne4: is active in, IDA (part of hippocampal formation) PMID:31171447
- Cpsf2: is active in, IDA (part of hippocampal formation) PMID:11980711; IEP (part of hippocampal formation) PMID:11980711
- Cpt1c: is active in, IDA (part of hippocampal formation) PMID:22539351; IEP (part of hippocampal formation) PMID:22539351; IMP (part of hippocampal formation) PMID:22539351; IDA (part of hippocampal formation) PMID:26338711; 2 more
- Creld1: is active in, IDA (part of cerebral cortex) PMID:31171447; IMP (part of cerebral cortex) PMID:31171447
- Crhr1: is active in, IDA (part of hippocampal formation) PMID:15183503
- Crtac1: is active in, IDA (part of hippocampal formation) PMID:33658590; IMP (part of hippocampal formation) PMID:33658590
- Csmd2: is active in, IDA (part of hippocampal formation) PMID:31068362; IMP (part of hippocampal formation) PMID:31068362
- Cspg5: is active in, IDA (part of cerebellum) PMID:10617623; IDA (part of midbrain) PMID:15848802; IMP (part of midbrain) PMID:15848802
- Ctbp1: is active in, IDA (part of brain) PMID:22745816; IDA (part of cerebellum) PMID:22745816; IDA (part of hippocampal formation) PMID:32075774; IMP (part of hippocampal formation) PMID:32075774; 1 more
- Ctbp2: is active in, IDA (part of retina) PMID:15728193; IDA (part of cerebellum) PMID:22745816; IDA (part of retina) PMID:26929012; IMP (part of retina) PMID:26929012
- Ctnnb1: is active in, IDA (part of neocortex) PMID:28641114; IMP (part of neocortex) PMID:28641114
- Cttn (cortactin): is active in, IBA; ISO; IEA
- Cttnbp2: is active in, IDA PMID:22262902; IMP PMID:22262902; IBA; ISO; 1 more
- Cul3: is active in, IDA (part of hippocampal formation) PMID:17062563; IEP (part of hippocampal formation) PMID:17062563; IMP (part of hippocampal formation) PMID:17062563
- Cxadr: is active in, IDA (part of hippocampal formation) PMID:27629708; IEP (part of hippocampal formation) PMID:27629708; IDA (part of hippocampal formation) PMID:31043663; IMP (part of hippocampal formation) PMID:31043663
- Cyth2: is active in, IDA (part of hippocampal formation) PMID:30151872
- Dab1: is active in, IDA (part of hippocampal formation) PMID:24068831
- Dact1: is active in, IDA (part of hippocampal formation) PMID:20335472; IEP (part of hippocampal formation) PMID:20335472; IMP (part of hippocampal formation) PMID:20335472; IDA (part of cerebral cortex) PMID:23826333; 1 more
- Dapk1: is active in, IDA (part of hippocampal formation) PMID:20141836
- Dbn1: is active in, IDA (part of cerebral cortex) PMID:17559090; IBA; ISO
- Dbnl: is active in, IBA; ISO; IEA
- Dclk1: is active in, IDA (part of hippocampal formation) PMID:23385585; IMP (part of hippocampal formation) PMID:23385585
- Dcx: is active in, IDA (part of cerebral cortex) PMID:29788228; IMP (part of cerebral cortex) PMID:29788228; ISO
- Dgcr8: is active in, IDA (part of hippocampal formation) PMID:22897173; IEP (part of hippocampal formation) PMID:22897173
- Dgkb: is active in, IDA (part of hippocampal formation) PMID:20657643; IMP (part of hippocampal formation) PMID:20657643; ISO
- Dgke: is active in, IDA (part of hippocampal formation) PMID:11287665; IMP (part of hippocampal formation) PMID:11287665
- Dgki: is active in, IDA (part of hippocampal formation) PMID:21119615; IMP (part of hippocampal formation) PMID:21119615; IBA; ISO
- Dgkq: is active in, IDA (part of cerebral cortex) PMID:26748701; IDA (part of hippocampal formation) PMID:26748701; IEP (part of hippocampal formation) PMID:26748701; IMP (part of cerebral cortex) PMID:26748701
- Dgkz: is active in, IDA (part of hippocampal formation) PMID:19229292; IEP (part of hippocampal formation) PMID:19229292; IMP (part of hippocampal formation) PMID:19229292; IBA; 1 more
- Dicer1: is active in, IDA (part of neocortex) PMID:16092937; IDA (part of hippocampal formation) PMID:16092937
- Dip2a: is active in, IDA (part of cerebral cortex) PMID:31600191; IEP (part of cerebral cortex) PMID:31600191
- Disc1 (disrupted in schizophrenia 1): is active in, IDA (part of cerebral cortex) PMID:23826333; IMP (part of cerebral cortex) PMID:23826333; IEA; ISO
- Dixdc1: is active in, IDA (part of cerebral cortex) PMID:27829159; IDA (part of hippocampal formation) PMID:27829159; IEP (part of cerebral cortex) PMID:27829159; IMP (part of cerebral cortex) PMID:27829159; 1 more
- Dlg1: is active in, IDA (part of hippocampal formation) PMID:20133708; IEP (part of hippocampal formation) PMID:20133708; IMP (part of hippocampal formation) PMID:20133708; ISO | located in, IEA
- Dlg2: is active in, IDA (part of hippocampal formation) PMID:17046693; IEP (part of hippocampal formation) PMID:17046693; IMP (part of hippocampal formation) PMID:17046693; ISO | located in, IEA
- Dlg3: is active in, IDA (part of hippocampal formation) PMID:17046693; IMP (part of hippocampal formation) PMID:17046693; ISO | located in, IDA PMID:25429150; IEA
- Dlg4: is active in, IDA (part of hippocampal formation) PMID:17046693; IEP (part of hippocampal formation) PMID:17046693; IMP (part of hippocampal formation) PMID:17046693; ISO | located in, IDA PMID:37261953; IEA
- Dlg5: is active in, IDA (part of brain) PMID:25232112; IDA (part of neocortex) PMID:25232112; IEP (part of brain) PMID:25232112; IMP (part of neocortex) PMID:25232112
- Dlgap2: is active in, IDA (part of cerebral cortex) PMID:19640847; IEP (part of cerebral cortex) PMID:19640847; IBA
- Dlgap3: is active in, IDA (part of brain) PMID:15024750; IDA (part of spinal cord) PMID:15024750; IEP (part of brain) PMID:15024750; IEP (part of spinal cord) PMID:15024750; 4 more
- Dlgap4: is active in, IDA (part of brain) PMID:15024750; IDA (part of spinal cord) PMID:15024750; IEP (part of brain) PMID:15024750; IEP (part of spinal cord) PMID:15024750; 3 more
- Dnm1 (dynamin 1): is active in, IDA (part of hippocampal formation) PMID:24643165; IMP (part of hippocampal formation) PMID:24643165
- Dock10: is active in, IDA (part of hippocampal formation) PMID:25851601; IEP (part of hippocampal formation) PMID:25851601; IMP (part of hippocampal formation) PMID:25851601
- Dpysl5: is active in, IDA (part of cerebral cortex) PMID:31171447; IMP (part of cerebral cortex) PMID:31171447
- Drd1: is active in, EXP (part of striatum) PMID:25258080; IDA (part of striatum) PMID:25258080; IDA (part of striatum) PMID:27035941; ISO
- Drd2: is active in, IDA (part of striatum) PMID:27035941; IBA; ISO; IEA
- Drd4: is active in, EXP (part of hippocampal formation) PMID:18832154; IDA (part of hippocampal formation) PMID:18832154; IMP (part of hippocampal formation) PMID:18832154; ISO
- Drosha (drosha, ribonuclease type III): is active in, IDA (part of hippocampal formation) PMID:22897173; IEP (part of hippocampal formation) PMID:22897173
- Dstn: is active in, IDA (part of hippocampal formation) PMID:22046357
- Dtnbp1: is active in, IDA (part of hippocampal formation) PMID:18504299; IMP (part of hippocampal formation) PMID:18504299
- Dvl1: is active in, IDA (part of hippocampal formation) PMID:21670302; IEP (part of hippocampal formation) PMID:21670302; IMP (part of hippocampal formation) PMID:21670302; IDA (part of cerebral cortex) PMID:23826333; 1 more
- Dvl3: is active in, IDA (part of hippocampal formation) PMID:16501258
- Eea1: is active in, IDA (part of hippocampal formation) PMID:17113235
- Eef1d: is active in, EXP (part of brain) PMID:18056256; IDA (part of brain) PMID:18056256
- Efnb2: is active in, IDA (part of hippocampal formation) PMID:11754836; IMP (part of hippocampal formation) PMID:11754836; IDA (part of hippocampal formation) PMID:14699416; IDA (part of hippocampal formation) PMID:19160501; 5 more
- Efnb3: is active in, IDA (part of hippocampal formation) PMID:16571754; IMP (part of hippocampal formation) PMID:16571754; IBA; ISO
- Efr3a: is active in, IDA (part of hippocampal formation) PMID:30867420; IMP (part of hippocampal formation) PMID:30867420
- Egln1 (egl-9 family hypoxia-inducible factor 1): is active in, IDA (part of hippocampal formation) PMID:26972007; IEP (part of hippocampal formation) PMID:26972007; IMP (part of hippocampal formation) PMID:26972007
- Eif4e: is active in, IDA (part of hippocampal formation) PMID:11980711; IEP (part of hippocampal formation) PMID:11980711; IDA (part of cerebral cortex) PMID:23263185; IDA (part of hippocampal formation) PMID:23263185; 8 more
- Elavl1 (ELAV like RNA binding protein 1): is active in, IDA (part of neocortex) PMID:26554012; IEP (part of neocortex) PMID:26554012
- Elfn1: is active in, IDA (part of hippocampal formation) PMID:25047565; IEP (part of hippocampal formation) PMID:25047565; IMP (part of hippocampal formation) PMID:25047565
- Elmo1: is active in, IDA (part of hippocampal formation) PMID:29949770; IMP (part of hippocampal formation) PMID:29949770; ISO; IEA
- Elmod1: is active in, IDA (part of cerebral cortex) PMID:31171447
- Epha4: is active in, EXP (part of hippocampal formation) PMID:12496762; IDA (part of hippocampal formation) PMID:12496762; IMP (part of hippocampal formation) PMID:12496762; IDA (part of dorsal plus ventral thalamus) PMID:18410519; 7 more

GO term: glutamatergic synapse
A synapse that uses glutamate as a neurotransmitter.
Identifier: GO:0098978
Parent terms: is a synapse
Child terms with annotated genes: asymmetric, glutamatergic, excitatory synapse (20)
